complex cortical dysplasia with other brain malformations 1
Xenopus tropicalis, Alliance of Genome Resources disease annotations

A complex cortical dysplasia with other brain malformations that has material basis in autosomal dominant inheritance of heterozygous mutation in the tubulin beta 3 class III (TUBB3) gene on chromosome 16q24.3.

Identifier: DOID:0090137
Synonyms: CDCBM1; cortical dysgenesis with pontocerebellar hypoplasia due to TUBB3 mutation
Parent terms: is a autosomal dominant disease; is a complex cortical dysplasia with other brain malformations
Evidence codes: IEA electronic annotation

Associated genes (7):
- tubb (tubulin beta class I): implicated via orthology, IEA based on TUB2 (Sce)
- tubb1 (tubulin beta 1 class VI): implicated via orthology, IEA based on TUB2 (Sce)
- tubb2b (tubulin beta 2B class IIb): implicated via orthology, IEA based on TUB2 (Sce)
- tubb3 (tubulin beta 3 class III): implicated via orthology, IEA based on TUB2 (Sce), TUBB3 (Hsa)
- tubb4a (tubulin beta 4A class IVa): implicated via orthology, IEA based on TUB2 (Sce)
- tubb4b (tubulin beta 4B class IVb): implicated via orthology, IEA based on TUB2 (Sce)
- tubb6 (tubulin beta 6 class V): implicated via orthology, IEA based on TUB2 (Sce)
